# (-)-Epicatechin

Organism: Homo sapiens
Source: DSigDB
Evidence: text mining of abstracts

Genes named with it (58):
- ABCA1 (ATP binding cassette subfamily A member 1): PMID 21827489, 20977430, 24859791, 20883750, 22350517, 20798525
- ACHE (acetylcholinesterase (Yt blood group)): PMID 21669165, 23398232, 23368937, 23380204, 24646308
- ACKR5 (atypical chemokine receptor 5): PMID 21787235, 24206061, 21903878, 24852948, 24852948, 23470311
- ALB (albumin): PMID 22200924, 23863773, 24862489, 21400190, 20013883, 23815082
- ATP1B1 (ATPase Na+/K+ transporting subunit beta 1): PMID 23225614, 23225614, 21818690, 19653312, 23454557, 21909813
- ATP8A2 (ATPase phospholipid transporting 8A2): PMID 22851007, 21964243, 21310006, 20558266, 20347921, 20636884
- AURKB (aurora kinase B): PMID 24172299, 21405989, 21235242, 23333093, 20558266, 20574921
- BBS9 (Bardet-Biedl syndrome 9): PMID 21046733, 22153330, 24311852, 25090675, 22375395, 24429976
- BCL2 (BCL2 apoptosis regulator): PMID 24695415, 21966103, 20379460, 20423994, 20423994, 21945981
- BORA (BORA aurora kinase A activator): PMID 22886603, 23138151, 21563682, 24918863, 20598557, 20013883
- CASP3 (caspase 3): PMID 23955052, 24712558, 20379460, 24392852, 23874895, 21946009
- CDT1 (chromatin licensing and DNA replication factor 1): PMID 20393003, 20393003, 20513373, 20513373, 20513373, 19653312
- COMT (catechol-O-methyltransferase): PMID 21445620, 22071171, 22707271, 20725062, 22166210, 23206800
- CSH1 (chorionic somatomammotropin hormone 1): PMID 24535986, 23106349, 24122547, 24770478, 21780550, 24890563
- CSN2 (casein beta): PMID 24054208, 24001682, 24001682, 24359816, 24359816
- CYBB (cytochrome b-245 beta chain): PMID 22066819, 21807659, 22295890, 22295890, 24990275, 24392721
- CYCS (cytochrome c, somatic): PMID 19822130, 22933302, 22015496, 24366058, 20206613, 24044655
- DDR2 (discoidin domain receptor tyrosine kinase 2): PMID 22465028, 22465028, 23975336, 20156466, 23594085
- DECR1 (2,4-dienoyl-CoA reductase 1): PMID 22066819, 22475026, 20977430, 19628048, 20382853, 21807659
- EDN1 (endothelin 1): PMID 20977430, 20977430, 22953822, 22652374, 21436602, 22001745
- EPHB2 (EPH receptor B2): PMID 21882252, 22933302, 20883750, 19840828, 21945981, 24307060
- F3 (coagulation factor III, tissue factor): PMID 22265533, 20143413, 23576366, 22735602, 24606536, 19712679
- GINS1 (GINS complex subunit 1): PMID 22591563, 24508804, 20230058, 23318137, 24396251
- GPX1 (glutathione peroxidase 1): PMID 22889828, 21108581, 20929236, 20381572, 22287617, 22651237
- GYPE (glycophorin E (MNS blood group)): PMID 22166210, 22166210, 24844450, 21632963, 21632963, 21632963
- HBB (hemoglobin subunit beta): PMID 21333730, 20419535, 23648402, 22542755, 21855597, 21826359
- HEBP1 (heme binding protein 1): PMID 20442725, 22001745, 22704780, 20030899, 21499987
- HMOX1 (heme oxygenase 1): PMID 20442725, 24971874, 20580034, 20580034, 23227095, 22704780
- IL27 (interleukin 27): PMID 22795603, 22795603, 24760105, 24760105, 21787235
- IL6 (interleukin 6): PMID 21370878, 23901209, 23851196, 23851196, 24393006, 22432516
- INS (insulin): PMID 20219662, 23936668, 23291710, 24476473, 22301923, 23578364
- IRF6 (interferon regulatory factor 6): PMID 24837943, 22281186, 21405989, 22432516, 20959443, 19602116
- ISYNA1 (inositol-3-phosphate synthase 1): PMID 21186270, 21826167, 22080234, 24944770, 21239456, 23227095
- LDHA (lactate dehydrogenase A): PMID 21827489, 21088994, 23134459, 22521723, 21903878, 20041424
- MAPK3 (mitogen-activated protein kinase 3): PMID 21405989, 20977430, 21973165, 20558266, 22570747, 24307060
- MMP2 (matrix metallopeptidase 2): PMID 20648542, 20648542, 24452912, 24452912, 24440697, 22827697
- MMP9 (matrix metallopeptidase 9): PMID 24721612, 23835612, 23835612, 21054849, 23553645, 20446926
- MPO (myeloperoxidase): PMID 20957092, 24250715, 23363809, 22488104, 20565789, 23470311
- MTOR (mechanistic target of rapamycin kinase): PMID 23092165, 23194511, 20072929, 21819404, 24050300, 24491731
- NFKB2 (nuclear factor kappa B subunit 2): PMID 22497453, 19602116, 21673994, 23543313, 23792124
- OPTN (optineurin): PMID 23774969, 20176036, 21241417, 22684779, 22684779, 22497997
- PGP (phosphoglycolate phosphatase): PMID 20883750, 23110507, 23201840, 22107836, 22566066
- PHETA1 (PH domain containing endocytic trafficking adaptor 1): PMID 20923698, 20651457, 24535986, 23106349, 24122547, 24239847
- PNPLA3 (patatin like domain 3, 1-acylglycerol-3-phosphate O-acyltransferase): PMID 20309950, 23470751, 22144918, 22246619, 23318137
- POLD4 (DNA polymerase delta 4, accessory subunit): PMID 24712558, 24859791, 20558266, 20176036, 20606042, 22570747
- PRG4 (proteoglycan 4): PMID 20561943, 20561943, 20801949, 23117228, 23117228
- PTGS1 (prostaglandin-endoperoxide synthase 1): PMID 20653233, 25038699, 24944770, 22497997, 24561313, 21535545
- REXO1L1P (REXO1 like 1, pseudogene): PMID 21903878, 20041424, 21046126, 22704780, 23186106, 21958876
- RHO (rhodopsin): PMID 20471452, 21136036, 20347921, 21903153, 19959636, 19815813
- RNASEH2A (ribonuclease H2 subunit A): PMID 21827489, 24712558, 23394444, 23835612, 23835612, 20092986
- ROS1 (ROS proto-oncogene 1, receptor tyrosine kinase): PMID 22272136, 23859213, 23278327, 22295890, 24431510, 24381411
- SLC7A1 (solute carrier family 7 member 1): PMID 23207778, 22268108, 24004580, 22370948, 20882757, 22071171
- SOD1 (superoxide dismutase 1): PMID 24693251, 22651237, 19910173, 24431510, 20488842, 22325177
- TAOK1 (TAO kinase 1): PMID 21574661, 20959443, 22022384, 20963498, 22753231, 22683870
- TNF (tumor necrosis factor): PMID 23013475, 22704779, 23871068, 23901209, 22080234, 20199183
- TP53 (tumor protein p53): PMID 21966103, 24289554, 23394444, 20963498, 22574829, 23954456
- TYR (tyrosinase): PMID 22370948, 22468750, 20681670, 24278079, 23110485, 22868111
- VEGFA (vascular endothelial growth factor A): PMID 22704779, 22704779, 22497997, 19815813, 23886206
